Disease: Diabetic Polyneuropathies
Species: Homo sapiens
Database: DisGeNET, curated associations
UMLS: C0271680
Class: Disease or Syndrome

Associated genes (14):
- CASP3 (caspase 3): score 0.30; CTD; 1 papers
- CAT (catalase): score 0.30; CTD; 1 papers
- CHRM2 (cholinergic receptor muscarinic 2): score 0.30; CTD; 1 papers
- GRM5 (glutamate metabotropic receptor 5): score 0.30; CTD; 1 papers
- HGF (hepatocyte growth factor): score 0.30; CTD; 1 papers
- INSR (insulin receptor): score 0.30; CTD; 1 papers
- LEPR (leptin receptor): score 0.30; CTD; 1 papers
- MME (membrane metalloendopeptidase): score 0.30; CTD; 1 papers
- MMP2 (matrix metallopeptidase 2): score 0.30; CTD; 1 papers
- MMP9 (matrix metallopeptidase 9): score 0.30; CTD; 1 papers
- NTF3 (neurotrophin 3): score 0.30; CTD; 1 papers
- SGK1 (serum/glucocorticoid regulated kinase 1): score 0.30; CTD; 1 papers
- TGFB1 (transforming growth factor beta 1): score 0.30; CTD; 1 papers
- TLR4 (toll like receptor 4): score 0.30; CTD; 1 papers
